# craniorachischisis

Organism: Mus musculus (genes given as human orthologs)
Source: Harmonizome dataset MPO Gene-Phenotype Associations
Set type: phenotype
Association: gene-phenotype associations from phenotyping studies of knockout mice
Measurement: association by various assays depending on phenotype

Craniorachischisis is the most severe form of neural tube defect in which both the brain and spinal cord remain open to varying degrees. It is a very rare congenital malformation of the central nervous system. (Orphanet Rare Disease Ontology, Orphanet_63260)

Genes (11):
MAP3K4, CELSR1, SEC24B, PTK7, CSNK2A1, FGFR1, VANGL2, LRP6, SCRIB, AMT, MTHFD1L

Link: http://www.informatics.jax.org/searches/Phat.cgi?id=MP:0008784
